Gene list: Associative Learning (GO:0008306)
Species: Homo sapiens
Database: Enrichr library GO Biological Process 2026
Set type: genes annotated to a Gene Ontology biological process
Resource: http://www.geneontology.org/

Genes (23):
SLC6A1, RELN, GRIN1, SHANK2, NETO1, RGS14, CLN3, BRSK1, LGMN, MAP1A, DRD1, ADCY3, SHANK1, FOXB1, DRD2, TAFA2, SHANK3, ABCA7, PLN, DRD3, APP, NF1, CHRNB2
